# IST-MES2

Organism: Homo sapiens
Source: Enrichr library DepMap CRISPR GeneDependency CellLines 2023
Set type: genes whose CRISPR knockout reduces the fitness of a cancer cell line
Resource: https://depmap.org/

Genes (400):
ABRAXAS1, ACACA, ACOT12, ACSL3, ACTR5, ADAT2, ADAT3, AHCYL1, AIFM1, AKIRIN1, ALG10B, ALG12, ALG3, ALG5, ALG6, ALG8, ALG9, ANAPC13, APEX2, ARF1, ARHGAP11A, ARHGEF7, ARMC5, ARMC6, ARPC2,
ASH2L, ATAD5, ATG9A, ATP13A1, ATP5MG, ATP5PF, ATXN10, ATXN7L3, AUP1, AURKAIP1, B3GAT3, BCAR1, BET1, BMF, BMPR1A, BRD7, BRI3, BTAF1, C17orf58, C18ORF21, C19orf25, C1D, C1QTNF4, C9orf78, CAB39,
CACNB3, CAMLG, CASC3, CCDC12, CCDC22, CCDC6, CCDC93, CCND3, CD2BP2, CDIN1, CDK6, CDS2, CDV3, CEP55, CEP85, CFDP1, CHCHD3, CHD8, CHTF18, CHTF8, CIMAP3, CLCC1, CMC1, CMIP, CNN2,
CNOT2, COA5, COG2, COG4, COG7, COIL, COMMD3, COMMD8, COX6B1, COXFA4, CPAP, CRB2, CSDE1, CTC1, CUL2, CWC25, CYFIP1, DAXX, DDA1, DDI2, DDX1, DERL2, DNAJB11, DNAJC19, DNAJC3,
DNLZ, DOLK, DOLPP1, DPM1, DPM2, DPM3, DPY30, DRAP1, DSCC1, DSTN, DUXA, EAF1, EIF4H, EIF5AL1, EIF5B, ELAVL1, ELMO2, ELOF1, EMC2, EMC4, ENO1, ERCC6L, ERO1A, ETAA1, EXOC7,
EXT1, EXT2, EXTL3, FAF2, FAM91A1, FARS2, FERMT2, FRG2C, GADD45GIP1, GALP, GANAB, GET1, GET4, GFM1, GGTLC1, GIGYF2, GJA1, GMNN, GNB1, GOLGA6D, GOLGA8N, GOLGA8R, GOLT1B, GON4L, GPATCH1,
GPI, GRSF1, GUCA2A, H2AC7, HAPSTR1, HBS1L, HNRNPA1, HNRNPA1L2, HS2ST1, HSD17B12, HSF1, HSPA13, ICE2, ILK, IMMT, INTS13, INTS14, INTS15, ISCA1, ITGAV, ITGB1, ITGB5, KAT7, KDELR2, KDM8,
KIF14, KMT2D, KPNA2, LAGE3, LAMTOR1, LAMTOR4, LCE1B, LEMD2, LENG1, LENG8, LRRC37A2, LST1, MAEA, MANF, MARCHF5, MARK2, MBTPS2, MEAF6, MED10, MED7, METTL15, METTL17, MGAT1, MIOS, MIX23,
MPDU1, MRE11, MRPL14, MRPL50, MRPL58, MRPS15, MRPS17, MRPS18B, MRPS2, MRPS25, MRPS26, MRPS31, MRPS33, MRPS35, MRPS6, MRPS7, MSL1, MT1G, MT1X, MYBL2, MZT2A, NACA2, NCKAP1, NFE2L3, NFYA,
NGLY1, NKAPD1, NR2C2AP, NSMCE1, NSMCE2, NSMCE4A, NSRP1, NUP35, NUP58, NXT1, OR10A4, OR10C1, OR51I2, OR7G1, ORC3, OST4, PAK2, PARL, PARN, PCNP, PDCD5, PDCD6IP, PDCL3, PFDN4, PI4KB,
PIGW, PIK3R4, PNISR, PNKP, POGLUT1, POLE3, POLE4, POLR1G, POM121, PPP1CC, PQBP1, PRCC, PRDM10, PRDX1, PRKAR1A, PRKCSH, PTBP1, PTK2, PTPN1, PTTG1, PYM1, QRSL1, RAB10, RAB7A, RAD23B,
RAD50, RANBP1, RB1CC1, RBM10, RBM15, RBSN, REV3L, RFC1, RGP1, RGPD4, RNF25, RNF40, RPRD1B, RRAGA, RRAGC, RSRC2, RTRAF, RTTN, SAR1A, SCNM1, SEC62, SEL1L, SEPSECS, SERF2, SETD2,
SFTA2, SHLD2, SLC10A7, SLC22A15, SLC25A26, SLC25A28, SLC2A1, SLC31A1, SLC33A1, SLC4A7, SLF1, SLX4, SLX9, SNRPA, SOCS3, SPCS1, SPRING1, SRC, SRD5A3, SSBP1, SSBP3, SSR2, SSR3, STARD7, STT3A,
SUCO, SUZ12, TADA2A, TAF13, TAF1D, TAFAZZIN, TAPT1, TCERG1, TCF7, TEAD1, TEDC1, TEFM, TEN1, TFG, TGFBR1, THRAP3, TLN1, TM9SF3, TMEM11, TMEM242, TMEM41B, TMSB10, TNPO1, TP53BP2, TPRKB,
TRAPPC2L, TRMT10C, TRMT6, TRMT61A, TSC22D2, TSEN34, TTC14, TUBD1, TUBE1, TUFM, TXNDC9, TXNRD1, UBA5, UBB, UBE2G2, UBE2H, UBIAD1, UFC1, UFL1, UFM1, UNC50, USE1, UTP14A, VCL, VDAC2,
VEZT, VPS16, VPS29, VPS45, VTI1B, WAPL, WASF2, WASHC3, WDR26, WDR59, WRAP53, XRCC1, XYLT2, YEATS2, YME1L1, YTHDF2, ZBTB12, ZBTB7A, ZC3H13, ZNF143, ZNF468, ZNF91, ZNHIT1, ZRANB2, ZW10
